GO term: plasmid recombination
Species: Saccharomyces cerevisiae S288C
Database: Gene Ontology annotations
Description: A process of DNA recombination occurring within a plasmid or between plasmids and other plasmids or DNA molecules.
Identifier: GO:0042150
Parent terms: is a DNA recombination
Aspect: biological process
Evidence codes: IDA direct assay

Genes annotated directly (1):
- FLP1: involved in, IDA PMID:6308608
